Phenotype: Corneal guttata
Species: Homo sapiens
Database: Human Phenotype Ontology gene annotations
Description: Corneal guttata are droplet-like accumulations of non-banded collagen on the posterior surface of Descemet's membrane. The presence of focal thickenings of Descemet's membrane histologically named guttae. Cornea guttata can be easily diagnosed in vivo and ex vivo by means of specular microscopy as it gives dark areas where no endothelial cells are visible.
Identifier: HP:0012038
Synonyms: Corneal endothelial guttata; Corneal guttae
Parent terms: is a Abnormal Descemet membrane morphology

Genes with this phenotype in their diseases (6):
- ZEB1 (zinc finger E-box binding homeobox 1): posterior polymorphous corneal dystrophy 3 (OMIM:609141); corneal dystrophy, Fuchs endothelial, 6 (OMIM:613270)
- KCNJ13 (potassium inwardly rectifying channel subfamily J member 13): snowflake vitreoretinal degeneration (OMIM:193230, 4/5)
- SLC4A11 (solute carrier family 4 member 11): corneal dystrophy, Fuchs endothelial, 4 (OMIM:613268, 4/4)
- AGBL1 (AGBL carboxypeptidase 1): corneal dystrophy, Fuchs endothelial, 8 (OMIM:615523, 12/12)
- TCF4 (transcription factor 4): corneal dystrophy, Fuchs endothelial, 3 (OMIM:613267)
- COL8A2 (collagen type VIII alpha 2 chain): corneal dystrophy, Fuchs endothelial, 1 (OMIM:136800)
